Gene set: Spinal bulbar motor neuropathy
Species: Homo sapiens
Database: Enrichr library Rare Diseases AutoRIF ARCHS4 Predictions
Set type: genes associated with a disease
Resource: https://amp.pharm.mssm.edu/geneshot/

Genes (200):
ABCA2, ABCD1, ABHD12, ABHD8, ABR, ACAP3, ACO2, ACTN4, ADAM11, ADRM1, AGAP3, AKT1, AKT1S1, ANAPC2, ANKRD52, ANXA11, AP1B1, AP1S1, AP2M1, APH1A, ARF3, ARHGEF11, ARL8A, ASPNAT, ATN1,
ATP13A2, ATP1A3, ATP2B2, ATP6AP1, ATP6V0C, ATXN7L3, BCAR1, BSG, CADM3, CALM3, CAMK2A, CAMKK2, CAMTA2, CAPNS1, CD81, CDC37, CDC42BPB, CENPB, CEP170B, CHMP1A, CHMP4B, CHPF2, CLCN7, CLPTM1, CLSTN3,
CLTB, CLUH, CNTNAP1, CORO1B, CPLX2, CPTP, DAPK3, DGKZ, DIRAS1, DKK3, DLG4, DNAJB2, DNAJC5, DNM1, DRAP1, DVL1, EEF1A2, ESRRA, FAIM2, FBXW5, FLII, FLOT1, GAA, GABARAPL1, GABRD,
GAS7, GDI1, GIPC1, GIT1, GNB1, GNB2, GPAA1, GRIN1, GRINA, GRN, GSK3A, HCN2, IGSF8, INF2, IQSEC2, IRAK1, ISOC2, ITPK1, KCNJ9, KCTD17, KCTD2, KIAA0513, KIAA2013, KIF1C, KLC2,
KLF16, LAMP1, LASP1, LGI3, LMAN2, LMF2, LMNA, LMTK3, LYNX1, MAP1A, MAP3K10, MAP4, MAP7D1, MAPKAPK2, MAPRE3, MFN2, MGAT1, MGAT4B, MINK1, MTCH1, MTSS2, NACC1, NACC2, NAPA, NCDN,
NCS1, NDRG2, NELFB, NFE2L1, NGEF, NUCB1, OGDH, OGFR, OSGIN1, PACSIN1, PDXK, PHYHIP, PIP5K1C, PKM, PLEKHM2, PNPLA6, PPP1R12C, PPP1R9B, PPP2R5B, PPP3R1, PRKACA, PRKAR1B, PTGES2, PTPA, RAB1B,
RAB35, RAB5C, RER1, RNF187, RNH1, RPS6KA4, SBF1, SCAF1, SCN1B, SCYL1, SDF4, SEC61A1, SH3BP5L, SIRPA, SLC12A5, SLC17A7, SLC25A23, SLC27A4, SLC4A2, SMG5, SNPH, SPRYD3, SPTAN1, SPTBN4, STUB1,
TAOK2, TBC1D9B, TEF, TFE3, TLE5, TMEM127, TMEM184B, TMEM250, TOLLIP, TOM1L2, TPCN1, TPD52L2, TPPP, TPRG1L, TUBB4A, UBTD1, UPF1, USF2, USP5, WBP2, WDR1, YWHAG, ZER1, ZFYVE28, ZNF865
